# ZNF735 (zinc finger protein 735)

Organism: Homo sapiens
Source: ChEA3 tissue library, pancreas
Content: genes co-expressed with the factor in samples of this tissue

Co-expressed genes (300):
RP11-1082L8.1, RP11-10F11.2, RP11-162I7.2, SPHAR, RP11-32B5.2, PIGPP2, SLC25A15P2, RP11-101E19.8, RP11-58H15.3, GPATCH11P1, RP5-1053E7.3, SLC25A6P3, RP11-47G4.1, RP11-791G16.4, RP11-57B24.2, RP11-293D9.2, RPL23AP78, RP11-182N22.7, CHCHD3P3, CTD-2119L1.1, ZNF736P5Y, ZNF736P6Y, ZNF725P, RP11-760D2.4, CTB-50E14.5,
KLHL2P1, RP11-341D18.6, RP11-665C16.1, AC013429.4, PIGPP3, NIFKP2, RPL21P129, CTB-88F18.2, RP11-361A23.2, IL2, CLIC1P1, RP11-88E18.1, ST13P15, FCF1P5, ZFRP1, RP11-225N10.3, RPL21P47, FAM8A3P, RP3-472M2.2, ADH5P2, OR10AE1P, PTTG1P1, RP5-837M10.1, FKBP4P6, RP1-319M7.2,
RPL23AP50, RPL21P75, ZNF679, YBX1P3, RPL21P109, RP11-557F20.2, UBE2CP1, CNOT7P2, CTB-1I21.2, RAP1AP, RP11-175B9.3, RP11-813P10.2, RNASE8, RP11-569A2.2, METTL15P3, RP4-607J2.1, RP11-214J9.1, RP11-953B20.2, FAM220BP, RP11-81H14.3, MAGOH2P, HIGD1AP14, CTD-2015H6.2, RP13-346H10.2, BEND3P2,
ELK2BP, RP1-101G11.2, RP11-372K20.1, TPT1P14, ST13P21, CTD-2272G21.2, CTD-2122P11.1, RP11-58A17.2, PDLIM1P1, NPM1P32, AC002519.6, PRELID3BP10, RP11-317B3.2, SMARCE1P2, ST13P16, RP11-136C24.1, HNRNPA1P66, RP1-102G20.4, MAPK6P2, RP11-454P7.1, RP11-204C16.4, HNRNPA1P7, AL356289.1, RP4-792G4.3, BTBD10P1,
RPS26P3, CTC-250P20.1, RP11-274J15.2, IPO7P1, RPS4XP18, RP11-365D23.4, RP11-629O4.1, CTD-2116N17.1, RP11-959F10.5, GAPDHP76, AC027612.1, RP11-56H16.1, RP11-203L2.3, RP3-355L5.3, XXBAC-B562F10.12, ZNF728, RP11-73M18.11, CTD-2571L23.9, HNRNPA1P57, BTBD10P2, RP1-281H8.3, CDC42P2, YWHAZP7, RPL23AP18, RAP1BP3,
ZNF479, CTD-3018O17.6, SLC2A3P4, ENPP7P12, TMED11P, RPL21P106, GDI2P1, RPL21P110, ATP5PBP1, RP11-19G24.1, POM121L14P, RP5-933K21.2, RPL23AP73, VDAC2P1, RP3-509I19.1, RP11-760D2.13, MSTN, ADH5P3, HERC2P10, LARP1P1, RP11-11C20.1, RP11-177C12.4, AC010412.1, AC022405.1, RPS27AP2,
CTAGE15, TLK1P1, KRASP1, PCDHGC5, RP11-325E14.2, GLULP4, CDC42P5, RPL21P103, RPL21P66, RPL7P45, ADH5P4, RBMXP1, RP11-112N19.1, RP11-423F24.3, RP11-444J21.2, ST13P13, EEF1A1P5, ADAM7, RPL21P136, NPM1P10, BNIP3P25, GGTLC2, RPS6P22, RP11-430C7.2, RP11-536C10.12,
FTH1P20, RPL23AP95, RP11-117N2.2, HNRNPCP10, RP3-399J4.1, KRT8P25, NPM1P27, VPS26AP1, RP5-1021I20.4, RPL23AP52, RPL21P71, KRT8P28, EEF1A1P29, CROCCP5, RP11-73B8.1, PDXDC2P, TOMM20P1, HSPD1P8, RP11-355K23B.1, RP11-536C10.1, ADGRE4P, RPL23AP31, ST13P19, CHCHD3P1, HS6ST1P1,
MTND2P32, RPL29P22, ST13P20, PDE7B, RP3-347M6.2, RPL7P58, TFAMP1, SPATA2P1, RPL35P9, AC002069.6, POU4F2, RP11-62E14.2, AC006445.7, SF3A3P1, CTAGE14P, RGPD4, NFYAP1, CYP4F60P, RP11-9D8.1, TNPO1P3, RP11-262D11.2, RP11-760D2.7, HCRTR1, RP11-340I6.6, RPL23AP38,
RP4-814D15.1, CTD-2244C20.1, RPL21P134, ST13P10, BCLAF1P2, AC013474.4, AC091492.2, RP11-420A21.1, SINHCAFP1, RP11-1042B17.1, PABPC1P2, PRDM5, ACSM6, RP11-432B6.3, RP11-566K19.8, CYCSP23, RPL7P25, RPL29P33, GRAMD4P7, RP11-641A6.5, ATP5F1CP1, RP11-69M1.3, RPL21P126, PALM2AKAP2, HNRNPA1P71,
YWHAEP5, RP11-129H15.4, THAP12P9, RP3-522P13.1, CTD-2285G11.1, AC073610.5, CLDN20, AC007318.5, CTD-2313J17.3, RP4-604A21.1, RPL7P16, RP11-173A6.2, RPS26P47, TOMM20P4, ACTG1P18, HNRNPCL1, RP11-254A17.1, MTCYBP14, AC092835.2, STPG2, RAC1P2, TTC23L, RP11-539G18.1, HNRNPKP2, RPL21P42,
H2BP1, RPL7P50, RPS7P15, RPL21P33, RPL5P26, RPL21P43, TRDMT1, MORF4L1P5, CTD-2290P7.1, RP11-446E9.1, RP11-136C24.3, CDC42P6, RPS27P14, TPT1P13, TTLL2, HNRNPA1P5, RP11-23F23.3, EFCAB10, KRT18P35, HNRNPA1P69, RPL21P107, RP11-30L15.4, CCDC172, THAP10, TPT1P6
